# demethylase activity

Organism: Arabidopsis thaliana
Source: Gene Ontology annotations
Aspect: molecular function
Evidence codes: IBA biological aspect of ancestor; IDA direct assay; IEA electronic annotation

Catalysis of the removal of a methyl group from a substrate.

Genes annotated directly (6):
- AT4G02940 (oxidoreductase, 2OG-Fe(II) oxygenase family protein): enables, IDA PMID:29180595; IEA; IBA
- AT1G48980 (2-oxoglutarate (2OG) and Fe(II)-dependent oxygenase superfamily protein): enables, IEA
- AT1G14710 (hydroxyproline-rich glycoprotein family protein): enables, IEA; IBA
- AT2G48080 (oxidoreductase, 2OG-Fe(II) oxygenase family protein): enables, IEA; IBA
- AT4G36090 (oxidoreductase, 2OG-Fe(II) oxygenase family protein): enables, IEA
- AT2G17970 (2-oxoglutarate (2OG) and Fe(II)-dependent oxygenase superfamily protein): enables, IDA PMID:28923956; IEA; IBA

Shown not to apply (1):
AT1G09060

Further genes annotated to more specific terms (32):
DML1 ELF6 AT5G63080 PKDM7D ALKBH2 AT1G62310 JMJ18 DML2 AT3G14140 DME AT5G01780 AT4G04957 B160 AT5G46910 FLD AT4G00990 JMJ14 LDL3 AT3G14160 AT2G38950 JMJD5 AT5G06550 CYP51G1 AT1G11780 AT3G45880
IBM1 MEE27 DML3 AT1G11950 REF6 AT1G09060 AT1G63490

Identifier: GO:0032451
Parent terms: is a catalytic activity
Child terms with annotated genes: sterol 14-demethylase activity (1); DNA demethylase activity (10); oxidative RNA demethylase activity (7); protein demethylase activity (21)
